# PMC7912637 F6

Organism: Homo sapiens
Source: Enrichr library PFOCR Pathways 2023
Set type: genes read from a pathway figure of a published paper
Resource: https://pfocr.wikipathways.org/

Genes (10):
ARG1, IL4, IL4R, IRAK1, IRAK4, IRF4, IRF5, MYD88, TLR4, TRAF6

Study: PMC7912637
